# rRNA (uridine-N3-)-methyltransferase activity

Organism: Homo sapiens
Source: Gene Ontology annotations
Aspect: molecular function
Evidence codes: IBA biological aspect of ancestor; IDA direct assay; IEA electronic annotation

Catalysis of the reaction: S-adenosyl-L-methionine + rRNA = S-adenosyl-L-homocysteine + rRNA containing N3-methyluridine.

Genes annotated directly (2):
- FDXACB1 (ferredoxin-fold anticodon binding domain containing 1): enables, IEA; IBA
- SPOUT1 (SPOUT domain containing methyltransferase 1): enables, IDA PMID:39671501

Identifier: GO:0070042
Parent terms: is a N-methyltransferase activity; is a rRNA (uridine) methyltransferase activity
